negative regulation of conjugation with cellular fusion
Candida albicans SC5314, Gene Ontology annotations

Any process that decreases the rate or frequency of conjugation with cellular fusion.

Identifier: GO:0031138
Synonyms: down regulation of conjugation with cellular fusion; down-regulation of conjugation with cellular fusion; downregulation of conjugation with cellular fusion
Parent terms: is a regulation of conjugation with cellular fusion; is a negative regulation of reproductive process
Regulates: negatively regulates conjugation with cellular fusion
Aspect: biological process
Evidence codes: IEA electronic annotation; IMP mutant phenotype

Genes annotated directly (2):
- MTLA1 (Mtla1p): acts upstream of or within, IMP PMID:14622594
- MTLALPHA2: acts upstream of or within, IMP PMID:14622594

Genes annotated directly: acts upstream of or within, IEA (15):
GPA2, HOG1, BMH1, TPK2, SHA3, GCN5, TOR1, CYR1, CDC55, PPH21, SCH9, RCK2, CAALFM_C602690CA, CDC28, SRV2
